Organism: Homo sapiens
Source: Harmonizome dataset COMPARTMENTS Curated Protein Localization Evidence Scores
Set type: cellular component
Association: protein-cellular component associations by integrating evidence from manual literature curation
Measurement: association by literature curation

Genes (17):
- RHO (rhodopsin)
- OPN1MW (opsin 1, medium wave sensitive)
- PROM1 (prominin 1)
- OPN1MW2 (opsin 1, medium wave sensitive 2)
- GNAT2 (G protein subunit alpha transducin 2)
- GNAT1 (G protein subunit alpha transducin 1)
- DHRS3 (dehydrogenase/reductase 3)
- OPN1LW (opsin 1, long wave sensitive)
- OPN1SW (opsin 1, short wave sensitive)
- NAPEPLD (N-acyl phosphatidylethanolamine phospholipase D)
- GNB1 (G protein subunit beta 1)
- ROM1 (retinal outer segment membrane protein 1)
- CDHR1 (cadherin related family member 1)
- PRPH (peripherin)
- PHLPP2 (PH domain and leucine rich repeat protein phosphatase 2)
- CNGA1 (cyclic nucleotide gated channel subunit alpha 1)
- CNGA3 (cyclic nucleotide gated channel subunit alpha 3)

Set: photoreceptor outer segment membrane
The membrane surrounding the outer segment of a vertebrate photoreceptor. (Gene Ontology, GO_0042622)
